Organism: Homo sapiens
Source: miEAA, miRTarBase mature

microRNAs (48):
hsa-miR-122-5p, hsa-miR-1296-3p, hsa-miR-1304-3p, hsa-miR-1343-5p, hsa-miR-143-5p, hsa-miR-16-5p, hsa-miR-181a-5p, hsa-miR-185-3p, hsa-miR-215-3p, hsa-miR-24-3p, hsa-miR-3135b, hsa-miR-3150a-3p, hsa-miR-3175, hsa-miR-3179, hsa-miR-3202, hsa-miR-342-3p, hsa-miR-3652, hsa-miR-4284, hsa-miR-4430, hsa-miR-4476, hsa-miR-4481, hsa-miR-4634, hsa-miR-4745-5p, hsa-miR-4772-3p, hsa-miR-485-3p,
hsa-miR-491-5p, hsa-miR-500b-3p, hsa-miR-504-3p, hsa-miR-5186, hsa-miR-526b-5p, hsa-miR-539-3p, hsa-miR-5580-3p, hsa-miR-5693, hsa-miR-5698, hsa-miR-6085, hsa-miR-6499-3p, hsa-miR-6763-5p, hsa-miR-6773-3p, hsa-miR-6813-5p, hsa-miR-6825-5p, hsa-miR-6871-5p, hsa-miR-6876-5p, hsa-miR-6879-3p, hsa-miR-6890-3p, hsa-miR-7106-5p, hsa-miR-8057, hsa-miR-9-5p, hsa-miR-939-5p

microRNA set: IDS
